Disease: Mowat-Wilson syndrome
Species: Homo sapiens
Database: GenCC gene-disease validity submissions
Identifier: MONDO:0009341

Genes (1):
- ZEB2 (zinc finger E-box binding homeobox 2): definitive (autosomal dominant, Ambry Genetics); definitive (autosomal dominant, ClinGen) PMID:11448942 PMID:16053902; strong (autosomal dominant, Labcorp Genetics (formerly Invitae)) PMID:16053902 PMID:19215041; definitive (autosomal dominant, G2P) PMID:9719364 PMID:11279515; 1 more
